# 2',3'-cyclic-nucleotide 3'-phosphodiesterase activity

Organism: Gallus gallus
Source: Gene Ontology annotations
Aspect: molecular function
Evidence codes: IBA biological aspect of ancestor; IEA electronic annotation

Catalysis of the reaction: nucleoside 2',3'-cyclic phosphate + H2O = nucleoside 2'-phosphate.

Genes annotated directly (1):
- CNP (2',3'-cyclic nucleotide 3' phosphodiesterase): enables, IEA; IBA

Identifier: GO:0004113
Synonyms: 2',3'-cyclic nucleotide 3'-phosphodiesterase activity
Parent terms: is a cyclic-nucleotide phosphodiesterase activity
